# N-terminal peptidyl-glycine N-myristoylation

Organism: Candida albicans SC5314
Source: Gene Ontology annotations
Aspect: biological process
Evidence codes: IDA direct assay; IGI genetic interaction; IMP mutant phenotype

The myristoylation of the N-terminal glycine of proteins to form the derivative N-myristoyl-glycine.

Genes annotated directly (1):
- NMT1 (glycylpeptide N-tetradecanoyltransferase): acts upstream of or within, IGI with SGD:S000004185 PMID:1569105; IMP PMID:7565086; IDA PMID:1512254; IDA PMID:8300631; 1 more

Identifier: GO:0018008
Synonyms: N-terminal peptidyl-glycine N-myristylation
Parent terms: is a N-terminal protein myristoylation; is a peptidyl-glycine modification
